Organism: Homo sapiens
Source: ChEA3 tissue library, cervix
Content: genes co-expressed with the factor in samples of this tissue

Co-expressed genes (300):
RP11-341D18.5, BX842568.4, GGT4P, COL4A4, ZNF503, HTR2C, SLCO1B1, PTX4, GRM8, HS6ST3, CNR1, LSS, MTATP6P21, CDKN2C, YAP1P1, TBX15, SPINK6, NELL2, BMPER, CH17-8C20.4, PRLH, HMX2, EN1, EDIL3, HSPA8P4,
CHST8, RP1-85D24.3, FRAS1, NXPH2, EPHX1, KCTD12, GGT2P, BMF, ACLY, MFAP2, LHX9, PLAGL1, PROC, IGFL1P1, RP11-411B10.4, TNFRSF19, EPHA3, DHCR7, RP11-599B13.6, TMEM97, FLNA, COL4A3, RP11-439M15.1, RP11-125O5.2, CCDC185,
ERVV-2, MEF2A, AC009963.3, ADAMTS3, RP11-87O11.1, RPS27P16, ADGRL2, RP11-137P24.5, TAS2R8, STAC2, RP1-290F12.3, PGRMC2, RP11-646J21.7, RP11-1267H10.2, RP11-527L4.9, ALDH3A1, RBMY1HP, RP4-801G22.3, RP11-347H15.3, PITX2, ACAT2, TUB, TMEM74, COL5A1, TSSK5P,
CTBP2P4, FAM47C, RP1-34B20.19, FDPS, ZNF90P2, GGT7, SCT, TDRD15, GALNT1, ALDH3A2, PALM2AKAP2, SLC35D3, FADS2, CTBP2P6, CRTAC1, IGSF10, CYP51A1, SSBP3, RP11-131K17.1, SLAIN1, SLC2A13, LDOC1, HNRNPKP5, HDAC5, ERG28,
RP11-753G20.2, PNMA2, CCDC34, ARMCX2, OXCT1, NMU, NKX3-2, FAM13C, BUD31P2, PGD, ASB12, GLYAT, ITGA11, PAX4, SH3BP4, RP11-27I1.6, TMEFF2, ATP9A, ACKR3, CDH2, BX842568.2, SLC35F3, CRLF1, GABRG2, PCDHAC2,
MVK, RP11-118H4.3, TKT, TAS2R9, TRIM16L, C5orf46, DLX5, HES6, C1orf198, RP11-144C9.1, SLC44A5, FADS1, RP11-505O17.1, FAM133A, TUSC1, CTD-2138O14.1, NQO1, TSPAN3, LRRC15, DPY19L2P4, WNT5A, NAT14, RP11-144O23.8, AKR1C4, CTD-2200P10.3,
IGLV1-50, RUNDC3B, C6, AC087350.1, MEGF9, GOLPH3, RP11-184I16.3, ROBO2, ANOS1, PPIC, PCSK9, WNT7B, C1orf185, MLLT1, RP11-302K17.4, HMX3, CERK, RP11-686D22.10, MXD4, CIMIP4, H2AZ2, SUN5, TRIM51BP, PRDM6, AC015922.7,
MAP7D2, ATXN10, LRP11, CXXC5, C11orf91, KCNK1, LKAAEAR1, CCDC188, FAM43A, SREBF2, COX4I1P2, VN1R85P, STK32B, CTC-451A6.5, EPHA6, CUEDC1, ADRA2A, ZAR1, SHISA3, PTMS, STAC, DND1, MRAP2, FOXQ1, SYNJ2,
KIR2DL5B, SASH1, COL3A1, PMVK, SCD, CTA-444M12.3, FBXO32, AC010154.2, BUB1P1, LGALS16, PGBD4P4, RPL17P35, ELOCP23, NPAS4, OR6K6, AC124312.1, A3GALT2, GULP1, OR6B2, RP11-492O8.1, RP11-989E6.1, PRUNE2, GLI3, PABPC1P13, ICMT,
RP11-1081L13.3, STSP1, AL138706.1, FBXL3, RPSAP72, SDAD1P4, NMB, RP11-574M7.1, KRTAP4-16, RNF150, PLCXD3, SNX12, FSCN1P1, DAB1, DHFR, NHERF2, AZIN2, KRTAP8-3P, KLHL1, RHBDL3, CTD-3030D20.1, CSRP2, PEG10, DIPK2A, MZT2B,
VN1R84P, PABPC4L, GNG13, MEIS3P1, RP3-416J7.1, GLIS1, UGT1A9, DTYMK, ARPC4, SCARA3, SV2A, CASKP1, CEND1P1, CYCSP12, DEFB118, FTLP18, RP11-435O11.5, RP11-665E10.3, CTD-2117L12.3, RP11-142I2.1, OR5M5P, DHCR24, AC063979.1, RP11-59E19.3, RP11-730B22.1,
RPL12P30, NHERF1, RP11-169K17.2, E2F7, NOX3, SAGE2P, B4GALT1, ATG9A, GXYLT2, DUT, BAK1P2, RP11-56P9.10, FKBP9, OR4Q2, CACNA2D1, HTRA1, SLC10A4, SCX, HNRNPUL2-BSCL2, AC079355.1, ATP5MGP6, JPH1, RP11-361F15.5, SLC22A13, AP1S2P1

Transcription factor: INSM1 (INSM transcriptional repressor 1)
